TCF4 (transcription factor 4)
Homo sapiens, ChEA3 tissue library, colon

Content: genes co-expressed with the factor in samples of this tissue

Co-expressed genes (300):
LAMA4, PECAM1, NID1, ERG, PREX2, IL6ST, CALCRL, FGD5, DIPK2B, COL4A2, MYCT1, TGFBR2, TM4SF18, CDH5, KDR, ZNF521, COL4A1, FBXL7, ARHGAP31, KLHL4, RPS6KA2, SHE, PLXND1, RHOJ, TIE1,
ANGPT2, LDB2, GNG11, EPAS1, LRRC32, ECSCR, ADGRF5, PIEZO2, SHROOM4, GPRC5B, TEK, HECW2, P4HA3, CASP12, CSGALNACT1, ADGRL4, PRCP, TAL1, PODXL, LAMP3, PCDH12, KCTD12, TSPAN18, EFEMP1, ESM1,
ART4, GIPC3, NRP2, MPDZ, TDRD10, ARHGEF15, PPP1R16B, FLT4, CD34, ROBO4, GJA1, BCL6B, ITGB3, PDPN, LEPR, FMNL3, TBX1, CDH13, LRRC70, PDE2A, RIMKLB, TIPE3, AFAP1L1, GASK1B, RPL13AP5,
NRN1, BMP6, PCDHGB7, ENG, AC112198.1, MEF2C, PAPLN, S1PR1, HSPG2, CYP2AC1P, TMOD2, THSD1, RP11-382A20.3, WWTR1, VIM, RASGRF2, CAVIN2, CNN3, SEC14L1, PEAR1, RAPGEF4, DCHS1, LRRC8C, GIMAP8, RASIP1,
SASH1, SEMA3G, HOXD9, SIRPA, ANKRD55, FLI1, ZNF532, CRIM1, ZDHHC14, PDGFB, ABCA4, MRC1, FZD4, TCF7L1, A4GALT, EXOC3L1, PLSCR4, TMEM235, EMCN, PALM2AKAP2, RP11-693N9.2, AC255361.1, TIMP3, ARMCX2, CARD6,
BMX, QRFPR, MAST4, LAMB2, BEND3P2, TLL1, SLC30A3, EDNRB, ADCY4, SOX18, CYB5R3, GRB10, PLA2G4C, EXOC6, DOCK4, NTN4, GLRB, PXDN, SELENON, HCRTR1, MYH10, SPHK1, ALDH1A1, QKI, FRMD4A,
HHIP, HNRNPUP1, RELN, ELK3, CNTNAP1, MOV10L1, AC073621.2, HYAL2, MID2, HMGN2P15, RASGRP3, SNED1, PARVB, DOCK6, SWAP70, CETP, VWFP1, FLRT2, MMRN1, ELAPOR2, MRPL50P2, BMPR2, ST6GALNAC3, MRGPRX4, NRG3,
SOX17, PPM1F, RAMP3, DOCK9, VWF, CLEC14A, CDK17, THBS1, PXDC1, GRAPL, SYNPO, STOM, FTH1P15, PALMD, BCAT1, MYLK2, TXNDC5, ITPRIP, PCDHGA9, PROX1, TIMP2, NUAK1, GNB4, HEY1, KCNIP1,
SOX7, FAR2P2, SORBS2, EHD2, CNRIP1, GALNT18, GRAP, MCTP1, KIF17, ITGA5, OR1L8, CLEC4M, RIPOR1, ECE1, ZNF541, RP11-1012A1.7, ENTREP1, PTPRB, ABCB10P4, EGFL7, GARRE1, SULT1C4, ANKRD1, LAYN, DNAJB4,
TEAD2, OTOF, RBMS1, SNCA, GPIHBP1, FLT1, NHSL2, ARAP3, FOXC2, TRPV4, IGFBP4, CCN1, HOXD4, GPR4, TNFAIP1, SNRK, DYSF, SDC3, HERC2P2, CDK2AP2P2, TFPI, AKT3, ABLIM3, RAI14, RUNX1T1,
DNAAF9, RP11-748H22.1, NLGN4Y, ALPK3, SRPX, PCDHGA11, TMEM255B, TNS2, AC004837.3, EDN1, TIPE1, FAM124B, CD93, TTC28, RBMS2, WARS1, PRKCH, NTAN1, CD99L2, TSPAN14, WSB1, PIP5K1C, SPART, GBGT1, NFIB,
RGS3, TBC1D9, AC009336.19, ARHGAP24, STARD8, SHC1, CCM2L, LAMB1, KANK3, PCDHGA12, ABI3BP, ARHGEF17, MSN, TLR4, GNAI2, RHOBTB1, DAB2, OPN1LW, RP11-798K23.5, MDFIC, PKHD1L1, ADGRA2, LDOC1, TNFSF18, CYP26C1
